Organism: Sus scrofa
Source: Gene Ontology annotations
Aspect: biological process
Evidence codes: IEA electronic annotation

Genes annotated directly: involved in, IEA (4):
- ATAD5 (ATPase family AAA domain containing 5)
- INO80 (INO80 complex ATPase subunit)
- KMT5B (lysine methyltransferase 5B)
- KMT5C (lysine methyltransferase 5C)

Further genes annotated to more specific terms (137):
A0A287B846, ABRAXAS1, ACTB, ACTL6A, AGER, ARID2, ATM, ATRX, BABAM1, BABAM2, BAX, BAZ1A, BRCA1, BRCC3, BRD8, BRPF3, CCDC117, CDC7, CDT1, CEBPG, CLCF1, CREBBP, CTC1, DBF4, DBF4B,
DDX11, DHX9, DMAP1, DNA2, E2F7, E2F8, ENDOG, EP400, EPC2, ERCC1, EREG, EYA1, EYA2, EYA3, EYA4, FAM168A, FANCB, FBXO4, FGF10, FGFR4, FH, FMN2, FOXM1, FUS, HDAC10,
HDGFL2, HELQ, HGF, HMCES, HNRNPA1, IL6, ING3, INO80C, INO80D, INS, KAT5, MAD2L2, MBTD1, MEAF6, MGMT, MORF4L2, MRE11, MRGBP, MSH2, NABP2, NFRKB, NOX4, NPAS2, PARN, PARP1,
PARP3, PAXIP1, PDGFB, PDGFRB, PELI1, PIAS4, PML, PMS2, PNKP, POT1, PPP1R10, PRKCG, PRKD2, PRKDC, PTGES3, RAD50, RAD51AP1, RIF1, RNF168, RNF8, RTEL1, RUVBL2, SHLD1, SHLD2, SHLD3,
SIRT6, SKP2, SLF1, SLF2, SLX1A, SLX4, SMARCA5, SMCHD1, SPIDR, SPIRE1, SPIRE2, SSBP1, STN1, TERF2, TFPT, TFRC, TGFB1, TIGAR, TIMELESS, TMEM161A, TNFSF13, TNKS, TNKS2, TP53BP1, TRIM28,
UBE2V2, UCHL3, UIMC1, VPS72, WAS, WDR48, WHR1, WRAP53, WRN, YEATS4, ZCWPW1, ZNF605

GO term: positive regulation of DNA metabolic process
Any process that activates or increases the frequency, rate or extent of the chemical reactions and pathways involving DNA.
Identifier: GO:0051054
Synonyms: positive regulation of DNA metabolism; up regulation of DNA metabolic process; up-regulation of DNA metabolic process; upregulation of DNA metabolic process
Parent terms: is a positive regulation of macromolecule metabolic process; is a regulation of DNA metabolic process
Regulates: positively regulates DNA metabolic process
Child terms with annotated genes: positive regulation of telomere maintenance (26); positive regulation of DNA repair (87); positive regulation of DNA replication (22); positive regulation of DNA recombination (49); positive regulation of DNA strand elongation (1); positive regulation of strand invasion (1); positive regulation of mitochondrial DNA metabolic process (2); positive regulation of DNA catabolic process (2); positive regulation of DNA biosynthetic process (13)
